argininosuccinate synthase activity
Saccharomyces cerevisiae S288C, Gene Ontology annotations

Catalysis of the reaction: ATP + L-citrulline + L-aspartate = AMP + diphosphate + (N(omega)-L-arginino)succinate.

Identifier: GO:0004055
Parent terms: is a ligase activity, forming carbon-nitrogen bonds
Aspect: molecular function
Evidence codes: EXP inferred from experiment; IBA biological aspect of ancestor; IDA direct assay; IEA electronic annotation; RCA reviewed computational analysis

Genes annotated directly (1):
- ARG1 (argininosuccinate synthase): enables, IDA PMID:2897249; EXP PMID:35347; IEA; IBA; 1 more
